# extrinsic component of postsynaptic early endosome membrane

Organism: Danio rerio
Source: Gene Ontology annotations
Aspect: cellular component
Evidence codes: IBA biological aspect of ancestor

The component of the postsynaptic early endosome membrane consisting of gene products and protein complexes that are loosely bound to one of its surfaces, but not integrated into the hydrophobic region.

Genes annotated directly (1):
- gripap1 (GRIP1 associated protein 1): is active in, IBA

Identifier: GO:0098998
Parent terms: is a extrinsic component of postsynaptic endosome membrane; part of postsynaptic early endosome membrane
